Relations of Homo sapiens CXCL16 in MSigDB transcription factor motif sets, through Pathway Commons

CXCL16 has its expression controlled by ATF2; ATF3; ATF4; CREB1; E4F1; IRF7; IRF8; JUN; RELA.